# protein localization to M-band (GO:0036309)

Organism: Mus musculus
Source: miEAA, GO Annotations indirect mature

microRNAs (13):
mmu-miR-466l-5p, mmu-miR-149-5p, mmu-miR-324-3p, mmu-miR-26a-5p, mmu-miR-425-5p, mmu-miR-15a-5p, mmu-miR-466k, mmu-miR-9-5p, mmu-miR-466i-5p, mmu-miR-541-5p, mmu-miR-223-3p, mmu-miR-466d-5p, mmu-miR-34b-5p
